Organism: Candida albicans SC5314
Source: Gene Ontology annotations
Aspect: molecular function
Evidence codes: IEA electronic annotation

Genes annotated directly (1):
- XYL2 (L-iditol 2-dehydrogenase): enables, IEA

GO term: D-xylulose reductase activity
Catalysis of the reaction: NAD+ + xylitol = D-xylulose + H+ + NADH.
Identifier: GO:0046526
Synonyms: xylitol dehydrogenase activity
Parent terms: is a oxidoreductase activity, acting on the CH-OH group of donors, NAD or NADP as acceptor; is a hexitol dehydrogenase activity
